Organism: Homo sapiens
Source: ChEA3 tissue library, ovary
Content: genes co-expressed with the factor in samples of this tissue

Co-expressed genes (300):
RP11-500M8.6, ASLP1, RP11-93O17.2, CTC-250P20.1, RP11-592N21.1, RP11-281B1.2, FDPSP3, CTD-2301A4.1, RP11-666O2.4, AC004022.8, RP11-959F10.6, MYZAP, CTD-2651B20.5, UGT1A5, FAM219B, IL34, RAB5CP1, CCDC200, GNMT, RP11-295K3.1, L3MBTL2, NXNP1, GNAT1, RP11-271K11.1, CH507-236L23.5,
RP11-776A13.2, RP11-7G12.2, AC114812.5, CTBP2P5, BCL2L15, RP13-395E19.2, AC109815.2, RP11-505K9.4, DMAC1P1, HEPN1, TPPP2, SHD, NR1H2, AC007618.3, RPS26P47, SRD5A2, COQ6, PFKFB1, SYT5, AC013399.3, SLURP1, KLK14, RP11-442P12.2, RP11-575G13.3, CTC-250P20.2,
ARL2BPP7, OR5W2, ST20, SHF, CTB-54O9.9, RP11-47A17.2, CTB-14A14.1, GS1-111G14.1, AC005154.7, HRG, ASPDH, RP11-220I1.4, SLC22A7, PRDM6, TPSG1, GCK, NMRK2, CYP7A1, CYP51A1P3, OR2W2P, FAM163B, RP11-795J1.2, CHRNA4, KRT17P8, TMEM121B,
RPL17P22, LRRC3C, HNRNPA1P25, CYP2D6, RP11-548H18.2, TIPE2, NLRP9P1, GPR148, RP11-291O7.1, ADCY3, RPS2P6, RPL21P108, GUCY2D, RNFT1P2, PTRH1, IL6R, CTD-2014B16.1, MRPS21P7, RP11-822E23.6, TM6SF2, ARSL, AC125232.1, SARDH, ITGA9, ADAMTS13,
GBP7, GRTP1, TNRC18P2, MPPE1P1, NEFM, CIAO2AP1, KRT19P4, RPS12P2, ENTPD8, CTD-2302A16.2, C10orf62, SLC25A18, AIMP1, POMT1, RP11-430H12.2, RP11-343C2.9, IFITM10, RPL18AP14, MTND6P8, BHMT2, AKR7A2P1, TAOK3, SLITRK3, GLS2, MOGAT2,
RP11-666O2.1, PRR22, RP13-977E11.1, ALG1L15P, KLF4P1, CYP4A11, SLC28A1, CICP7, RP11-344N17.12, PRL, MTARC2, FAM149A, AKR1D1, RP3-369A17.6, AC092638.1, GCGR, DBH, TP53TG5, TGFB1, LDHD, HAL, HAAO, PCDHA1, CHRD, NR0B2,
SUPT20HL1, SNX18P8, C16orf54, PREX1, SPATA25, AQP7P3, IGHEP2, PMS2, PCBP2P3, SURF1, PROZ, OR2A1, SMLR1, CTB-50L17.14, RP11-22B23.1, FAR2P4, RP11-195C7.3, RP11-829H16.5, RPS16P5, RP1-209B9.2, MTND4P20, NINJ2, PCK1, VSTM2A, RP11-211N8.6,
VILL, KMT2D, RPL35AP26, CLUHP4, RXRA, CTA-292E10.7, RP11-166O4.4, ZNF205, CLEC10A, CDO1, RPL12P7, STAC3, RPL19P14, RP13-347D8.1, POU3F1, TRIM41, RPS26P34, PRSS38, AC012314.19, SEPHS1P4, ABCC6, P2RY11, TM4SF5, LAP3P1, RP11-15H7.2,
GLYCTK, CORO7, NR1I3, ACKR5, CREB3L2, C19orf38, AMBP, RP1-149A16.16, RP4-612B18.3, HGFAC, ONECUT2, MTND3P7, GRIN3B, MAG, PLA2G12B, GLTPD2, CCND2P1, PFN1P8, C3P1, RP5-1163L11.2, ITIH1, SLC30A10, MXRA5Y, OAF, CTA-215D11.4,
RP11-100G15.12, STXBP2, NLRP2B, RPL7AP15, FAM166AP6, AC255093.1, UQCRC2P1, NRXN2, SPECC1L-ADORA2A, ARG1, CCDC34, AC097523.3, ALG1L13P, DDX10P1, RBP5, SERPINA1, CHAD, LYPLA1P2, KHK, APOF, HNF1A, GOLGA2P11, AC079325.5, AGXT2, MICOS10P2,
AC008984.5, ZNF562, PRODH2, OR10P1, SIGLEC26P, LRRC4B, MKRN6P, AKAIN1, RP11-632K21.6, ANGPTL6, IGFALS, CD244, RP11-226P1.1, RP11-327P2.7, RP11-22N12.2, MCEMP1, SLC35D1, LECT2, OR8J2, MTND6P11, GPLD1, MTCO3P5, AJM1, DYSF, CEACAM16,
AC007919.19, FLT1P1, NR1I2, RP1-229K20.8, RP11-40B20.1, RP11-191A15.2, TIPE1, RP11-299A16.1, TNFRSF10C, ATG16L2, APOA5, CSF3R, MTND5P21, PRG4, RP11-85L21.5, NDUFAF3, PHC2, RP11-925D8.1, RP11-214J9.1, AC092568.1, LILRB3, RHBDL1, AC012358.4, RP11-690I21.3, RP11-49E18.1

Transcription factor: SEBOX (SEBOX homeobox)
